CAMK2B (calcium/calmodulin dependent protein kinase II beta)
Homo sapiens, KEA3, Cheng.KSIN library

Content: kinase-substrate interactions compiled by Cheng and colleagues

Substrates (5):
- RIPK3 (receptor interacting serine/threonine kinase 3)
- MAPK7 (mitogen-activated protein kinase 7)
- PRKAA1 (protein kinase AMP-activated catalytic subunit alpha 1)
- STMN1 (stathmin 1)
- PRKACA (protein kinase cAMP-activated catalytic subunit alpha)
